Organism: Mus musculus
Source: Gene Ontology annotations
Aspect: biological process
Evidence codes: IBA biological aspect of ancestor; IDA direct assay; IEA electronic annotation; IMP mutant phenotype; ISO sequence orthology; ISS sequence or structural similarity

Genes annotated directly (17):
- Ednrb (endothelin receptor type B): involved in, ISO; IEA
- Gucy1a1 (guanylate cyclase 1, soluble, alpha 1): acts upstream of or within, IMP PMID:16614755 | involved in, IEA; IBA; ISO
- Gucy1a2 (guanylate cyclase 1, soluble, alpha 2): involved in, IEA
- Gucy1b1 (guanylate cyclase 1, soluble, beta 1): involved in, IEA; ISS; IBA; ISO
- Gucy1b2 (guanylate cyclase 1, soluble, beta 2): involved in, IEA
- Gucy2c (guanylate cyclase 2c): involved in, IBA
- Gucy2d (guanylate cyclase 2d): involved in, ISS; IBA; ISO
- Gucy2e (guanylate cyclase 2e): involved in, IDA PMID:21598940; IEA; IBA
- Gucy2f (guanylate cyclase 2f): involved in, IBA
- Gucy2g (guanylate cyclase 2g): involved in, IBA; IEA
- Nppa (natriuretic peptide type A): acts upstream of, ISS | involved in, IBA; ISO; IEA
- Nppb (natriuretic peptide type B): acts upstream of, ISS | involved in, IBA
- Nppc (natriuretic peptide type C): acts upstream of, IMP PMID:11259675 | involved in, IBA; ISO; IEA
- Npr1 (natriuretic peptide receptor 1): involved in, IBA; IEA
- Npr2 (natriuretic peptide receptor 2): involved in, IBA; ISO; IEA
- Npr3 (natriuretic peptide receptor 3): acts upstream of or within, ISO
- Ostn (osteocrin): acts upstream of or within, ISO

Complexes and other annotated entities (1):
- ANPR-A receptor complex: involved in, IEA

GO term: cGMP biosynthetic process
The chemical reactions and pathways resulting in the formation of cyclic GMP, guanosine 3',5'-phosphate.
Identifier: GO:0006182
Synonyms: cGMP anabolism; cGMP biosynthesis; cGMP formation; cGMP synthesis
Parent terms: is a purine ribonucleotide biosynthetic process; is a cyclic nucleotide biosynthetic process; is a cGMP metabolic process
